# synpolydactyly

Organism: Homo sapiens
Source: Alliance of Genome Resources disease annotations
Evidence codes: IAGP association of genotype and phenotype; IEA electronic annotation

A syndactyly characterized by an increased number of digits; often a result of a mutation in the HOXD13 gene.

Associated genes (1):
- HOXD13 (homeobox D13): implicated, IAGP PMID:9207113; IAGP PMID:12620993; IAGP PMID:15952114; 7 more | implicated via orthology, IEA based on Hoxd13 (Mmu)

Identifier: DOID:0060242
Synonyms: syndactyly type 2
Parent terms: is a syndactyly
